Organism: Schizosaccharomyces pombe
Source: Gene Ontology annotations
Aspect: biological process
Evidence codes: IBA biological aspect of ancestor; IDA direct assay; IEA electronic annotation; IGI genetic interaction; IMP mutant phenotype; ISO sequence orthology

Genes annotated directly (33):
- rec24: involved in, IMP PMID:16303567
- rec7: involved in, IMP PMID:16532353; IEA
- mre11 (Mre11 nuclease): involved in, IMP PMID:7885834
- hop1 (synaptonemal complex-associated protein hop1): involved in, IMP PMID:20123974
- rec25: involved in, IMP PMID:16303567
- rem1 (meiosis specific cyclin Rem1): involved in, IMP PMID:16024772
- atf1 (Atf-CREB family transcription factor Atf1): involved in, IMP PMID:7958849
- pcr1 (DNA-binding transcription factor Pcr1): involved in, IMP PMID:7958849
- mus81 (Holliday junction resolvase subunit Mus81): involved in, IMP PMID:14704204; IDA PMID:17363897; IGI with rad55 PMID:25414342
- mek1 (meiosis-specific serine/threonine protein kinase): involved in, IMP PMID:20123974
- rad57 (DNA recombination mediator, RecA family ATPase Rad57/Rhp57): involved in, IMP PMID:14668362
- top2 (DNA topoisomerase II): involved in, IEA
- rad51 (RecA family recombinase RAD51): involved in, IBA; IEA
- swi5 (protein Swi5): involved in, IDA PMID:32204793
- rad55 (DNA recombination mediator, RecA family ATPase Rad55/Rhp55): involved in, IMP PMID:14668362; IGI with mus81 PMID:25414342; IMP PMID:25414342; IBA
- rlp1 (RecA family ATPase Rlp1): involved in, IMP PMID:14668362; IGI with mus81 PMID:25414342; IMP PMID:25414342
- rad54 (DNA repair protein): involved in, IMP PMID:18426916; IBA
- rec6: involved in, IMP PMID:8005432
- pli1 (SUMO E3 ligase Pli1): involved in, IMP PMID:19756689
- sfr1 (DNA recombination mediator Sfr1): involved in, IGI with mus81 PMID:25414342; IMP PMID:25414342; IDA PMID:32204793
- rdl1 (RAD51D-like protein 1): involved in, IGI with mus81 PMID:25414342; IMP PMID:25414342
- dmc1 (RecA family recombinase DMC1): involved in, IMP PMID:10908327; IGI with rad55 PMID:25414342; IGI with sfr1 PMID:25414342; IMP PMID:25414342; 2 more
- rec12 (DNA topoisomerase type II (DSB-forming) Rec12/Spo11): involved in, IMP PMID:12437782; IMP PMID:8005432; IBA
- rec10: involved in, IMP PMID:1541389; IMP PMID:7586030; IEA
- rec27: involved in, IMP PMID:16303567
- meu32 (protein meu32): involved in, ISO
- eme1 (Holliday junction resolvase subunit Eme1): involved in, IDA PMID:14704204; IDA PMID:17363897
- msh3 (DNA mismatch repair protein): involved in, IMP PMID:11333218
- rad16 (DNA repair endonuclease XPF): involved in, IMP PMID:15654094
- mcp7 (protein Mcp7): involved in, IEA; IBA
- rdh54 (ATP-dependent DNA translocase Rdh54): involved in, IDA PMID:14551247; IBA
- fml1 (ATP-dependent 3' to 5' DNA helicase): involved in, IMP PMID:22723423
- rec15: involved in, IMP PMID:8559063

Complexes and other annotated entities (2):
- MUS81-EME1 structure-specific endonuclease complex: involved in, IDA PMID:17363897
- SWI5-SFR1 recombination accessory factor complex: involved in, IDA PMID:32204793

Further genes annotated to more specific terms (13):
ctp1 dbl2 crs1 mug20 tel1 rad50 skp1 mhf2 mhf1 cdc2 mde2 meu13 fbh1

GO term: reciprocal meiotic recombination
The cell cycle process in which double strand breaks are formed and repaired through a single or double Holliday junction intermediate. This results in the equal exchange of genetic material between non-sister chromatids in a pair of homologous chromosomes. These reciprocal recombinant products ensure the proper segregation of homologous chromosomes during meiosis I and create genetic diversity.
Identifier: GO:0007131
Synonyms: gene conversion with reciprocal crossover
Parent terms: is a reciprocal homologous recombination; is a meiotic cell cycle process; part of meiosis I
Child terms with annotated genes: meiotic joint molecule formation (8); resolution of meiotic recombination intermediates (9); meiotic DNA recombinase assembly involved in reciprocal meiotic recombination (2); meiotic strand invasion involved in reciprocal meiotic recombination (3); meiotic DNA double-strand break formation involved in reciprocal meiotic recombination (5); regulation of meiotic DNA double-strand break formation involved in reciprocal meiotic recombination (3); double-strand break repair involved in meiotic recombination (5)
